Organism: Mus musculus
Source: miEAA, GO Annotations indirect mature

microRNAs (28):
- mmu-miR-1191a
- mmu-miR-291a-5p
- mmu-miR-291b-5p
- mmu-miR-297b-3p
- mmu-miR-297c-3p
- mmu-miR-3087-3p
- mmu-miR-3110-5p
- mmu-miR-3470b
- mmu-miR-3572-3p
- mmu-miR-466a-3p
- mmu-miR-466d-3p
- mmu-miR-466e-3p
- mmu-miR-466f-3p
- mmu-miR-466n-3p
- mmu-miR-466q
- mmu-miR-467b-3p
- mmu-miR-467c-3p
- mmu-miR-467d-3p
- mmu-miR-467e-3p
- mmu-miR-467f
- mmu-miR-467g
- mmu-miR-511-3p
- mmu-miR-5125
- mmu-miR-568
- mmu-miR-669c-3p
- mmu-miR-7013-3p
- mmu-miR-7217-5p
- mmu-miR-804

microRNA set: pigment granule transport (GO:0051904)
